MDL 100,453
Homo sapiens, Probes & Drugs

Targets (7):
- GRIN3B (glutamate ionotropic receptor NMDA type subunit 3B): biochemical pActivity 6.96
- GRIN3A (glutamate ionotropic receptor NMDA type subunit 3A): biochemical pActivity 6.96
- GRIN1 (glutamate ionotropic receptor NMDA type subunit 1): biochemical pActivity 6.96
- GRIN2B (glutamate ionotropic receptor NMDA type subunit 2B): biochemical pActivity 6.96
- GRIN2A (glutamate ionotropic receptor NMDA type subunit 2A): biochemical pActivity 6.96
- GRIN2D (glutamate ionotropic receptor NMDA type subunit 2D): biochemical pActivity 6.96
- GRIN2C (glutamate ionotropic receptor NMDA type subunit 2C): biochemical pActivity 6.96
